# GO0034613 cellular protein localization

Organism: Homo sapiens
Source: miEAA, miRWalk GO mature

microRNAs (91):
hsa-let-7a-5p, hsa-let-7b-5p, hsa-let-7c-5p, hsa-let-7e-5p, hsa-miR-1-3p, hsa-miR-101-3p, hsa-miR-103a-3p, hsa-miR-106b-5p, hsa-miR-10a-5p, hsa-miR-10b-5p, hsa-miR-122-5p, hsa-miR-124-3p, hsa-miR-125a-5p, hsa-miR-125b-5p, hsa-miR-128-3p, hsa-miR-1285-3p, hsa-miR-132-3p, hsa-miR-137-3p, hsa-miR-148b-3p, hsa-miR-149-5p, hsa-miR-150-5p, hsa-miR-155-5p, hsa-miR-15a-5p, hsa-miR-16-5p, hsa-miR-181a-5p,
hsa-miR-183-5p, hsa-miR-185-5p, hsa-miR-186-5p, hsa-miR-18a-3p, hsa-miR-192-5p, hsa-miR-195-5p, hsa-miR-196b-5p, hsa-miR-20a-5p, hsa-miR-21-5p, hsa-miR-210-3p, hsa-miR-214-3p, hsa-miR-215-5p, hsa-miR-216a-5p, hsa-miR-218-5p, hsa-miR-221-3p, hsa-miR-222-3p, hsa-miR-224-5p, hsa-miR-23b-3p, hsa-miR-24-3p, hsa-miR-25-3p, hsa-miR-26b-5p, hsa-miR-27a-3p, hsa-miR-29a-3p, hsa-miR-29b-3p, hsa-miR-29c-3p,
hsa-miR-30a-5p, hsa-miR-30b-5p, hsa-miR-30c-5p, hsa-miR-30d-5p, hsa-mir-31, hsa-miR-31-5p, hsa-miR-324-3p, hsa-miR-324-5p, hsa-miR-330-3p, hsa-miR-331-3p, hsa-miR-335-5p, hsa-miR-340-5p, hsa-miR-34a-5p, hsa-miR-372-3p, hsa-miR-373-3p, hsa-miR-375-3p, hsa-miR-380-5p, hsa-miR-3943, hsa-miR-421, hsa-miR-423-5p, hsa-miR-424-5p, hsa-miR-454-3p, hsa-miR-455-3p, hsa-miR-484, hsa-miR-485-5p,
hsa-miR-501-5p, hsa-miR-504-5p, hsa-miR-562, hsa-miR-590-3p, hsa-miR-605-5p, hsa-miR-608, hsa-miR-612, hsa-miR-615-3p, hsa-miR-766-3p, hsa-miR-877-3p, hsa-miR-9-5p, hsa-miR-92a-3p, hsa-miR-92b-3p, hsa-miR-93-3p, hsa-miR-93-5p, hsa-miR-99b-5p
